Gene group: Dual oxidase family (DUOX)
Species: Homo sapiens
Database: HGNC gene groups
Description: References: PMID:19144650, PMID:39126279, PMID:33420071.
Identifier: HGNC group 3536

Members (2):
- DUOX2 (dual oxidase 2)
- DUOX1 (dual oxidase 1)
